MP_ABNORMAL_CRANIAL_NEURAL_CREST_CELL_MIGRATION
Mus musculus, MSigDB 2026.2.Mm, Mammalian Phenotype Ontology

any anomaly in the migratory path of the cranial neural crest cells (NCCs), which originate in the anterior part of the developing embryo and reside between the mid-diencephalon and the forming hindbrain; cranial NCCs migrate dorsolaterally to form the craniofacial mesenchyme that differentiates into various craniofacial cartilages and bones, cranial neurons, glia, and connective tissues of the face; these cells enter the pharyngeal pouches and arches where they give rise to thymic cells, bones of the middle ear and jaw (mandible), and the odontoblasts of the tooth primordial; like their counterparts in the trunk, cranial NCCs contribute to the developing peripheral nervous system, along with the pigmented cell (i.e. melanocyte) lineage

Exact source: MP:0012757

Members (9):
Efnb1, Efnb2, Hoxa1, Kdr, Pibf1, Sh3pxd2b, Specc1l, Tcof1, Zeb2
